microRNA set: negative regulation of coagulation (GO:0050819)
Species: Mus musculus
Database: miEAA, GO Annotations indirect mature

microRNAs (4):
mmu-miR-19b-3p mmu-miR-301b-3p mmu-miR-324-3p mmu-miR-451a
